# regulation of natural killer cell proliferation

Organism: Macaca mulatta
Source: Gene Ontology annotations
Aspect: biological process
Evidence codes: IEA electronic annotation; ISS sequence or structural similarity

Any process that modulates the frequency, rate or extent of natural killer cell proliferation.

Genes annotated directly (1):
- LEP (leptin): involved in, IEA; ISS

Further genes annotated to more specific terms (4):
IL12B, IL18, MAMU-E, IL23A

Identifier: GO:0032817
Synonyms: regulation of NK cell proliferation
Parent terms: is a regulation of natural killer cell activation; is a regulation of lymphocyte proliferation
Regulates: regulates natural killer cell proliferation
Child terms with annotated genes: positive regulation of natural killer cell proliferation (4)
